Acetoanaerobium sticklandii: curated Gene Ontology annotations
Source: UniProt-GOA
Evidence codes: IDA direct assay

proline racemase activity (molecular function, GO:0018112)
- prdF (Proline racemase): enables, IDA PMID:13475375
